Organism: Candida albicans SC5314
Source: Candida Genome Database phenotype annotations

Genes whose perturbation gives this phenotype (1):
- SGS1 (ATP-dependent DNA helicase): null, homozygous diploid, classical genetics PMID:21511048

Phenotype: resistance to chemicals: decreased (tetrabutyl hydrogen peroxide)
Parent terms: is a resistance to chemicals: decreased
